Organism: Mus musculus
Source: Gene Ontology annotations
Aspect: molecular function
Evidence codes: IDA direct assay; IEA electronic annotation; ISO sequence orthology

Genes annotated directly (1):
- Pter (phosphotriesterase related): enables, IDA PMID:39112712; IEA; ISO

GO term: N-acetyltaurine hydrolase activity
Catalysis of the reaction: N-acetyltaurine + H2O = acetate + taurine.
Identifier: GO:0141215
Parent terms: is a hydrolase activity, acting on ester bonds
